Gene set: Blood_CT2_CD4 naive
Species: Homo sapiens
Database: Harmonizome dataset HuBMAP ASCT+B Annotations
Link: http://purl.obolibrary.org/obo/CL_0000895
Set type: cell type
Association: gene-cell type associations from curated genetic association studies
Measurement: association by various assays and literature curation

Genes (10):
NCOR2 CD4 CD40LG TRAT1 CD3D IL7R LTB CD8A AQP3 CCR7
